# peptidyl-lysine deacetylation (GO:0034983)

Organism: Rattus norvegicus
Source: miEAA, GO Annotations indirect mature

microRNAs (6):
- rno-miR-138-5p
- rno-miR-140-5p
- rno-miR-200a-3p
- rno-miR-34a-5p
- rno-miR-93-5p
- rno-miR-9a-5p
